HMGN1 (Homo sapiens): relations recorded in MSigDB transcription factor motif sets

HMGN1 has its expression controlled by EGR1; PAX3; SOX9; SP1.